Organism: Homo sapiens
Source: GenCC gene-disease validity submissions

Genes (1):
- MSX1 (msh homeobox 1): definitive (autosomal dominant, G2P) PMID:11369996 PMID:12807959

Disease: orofacial cleft 5
Identifier: MONDO:0012142
